Transcription factor: Zfp516 (zinc finger protein 516)
Species: Mus musculus
Database: DoRothEA, low-confidence levels D and E
Confidence scale: A (highest, curated) to E (lowest, predicted from motifs or co-expression)

Confidence E, positive mode of regulation (258):
Cln8, Chst11, Cyth1, Zcchc2, Mafk, Gbp5, Clcn6, Pou2f1, Zc3h6, Tbl1x, Serpina10, Lemd2, Gli3, Plekha5, Dnm2, Gnl1, Mtss2, Rnf217, Ypel4, Spata20, Lrch4, Boc, Hps4, Phf21b, Arhgap26,
Tnks, Zfp608, Gprasp1, Ulk1, Abi2, Slc35a4, Dennd6a, Xrn1, Cic, Rbfox2, Kdm3a, Sik3, Tbc1d8, Dicer1, Tmod2, Kansl3, Odf2l, Pcnx2, Ttll3, Fam131a, Radx, Tmem126a, Cfap45, Chd2, Lmbr1l,
Napb, Dvl3, Snx27, Ptgfrn, Tut4, AW554918, Irs1, Inpp5d, Ror2, Cntrob, Sh3bp2, Papln, Mapk8ip3, Dcaf5, Ninl, Sestd1, U2af1, Pml, Mideas, Dmgdh, Msi2, Lrrk1, Psd3, Nrxn2, Slc23a2,
Pard6g, Ptpre, Ubap2l, Pcdhga6, Zfp791, Jarid2, Map4k5, Gas6, Baz2a, Smad3, Ankrd13a, Tnrc6b, Wdfy2, Dlg4, Nxnl2, Strc, Sorl1, Tent4a, Adam32, Sfswap, Cyld, Fgd1, Vangl2, Pcdhga5, Fnbp1,
Sipa1l1, Sgsh, Rhobtb1, Tub, Fgf11, Slc15a4, Sdcbp2, Btaf1, Prkd2, Msh5, Phf8, Azin2, Mtmr3, Srrm1, Sema4c, Bnc2, Atp6v0a1, Mef2a, Fgd6, Bach2, Slc25a37, Atp11a, Nlgn3, Pgr, Mrc2,
Bard1, Mecp2, Ajap1, Strn3, Ophn1, Fchsd1, Mboat2, Mctp2, Med17, Cep95, Gpatch2l, Nhs, Dennd2c, Nbea, Ypel2, Gripap1, Slc4a7, Dchs1, Dgka, Cyp27a1, Pxn, Tnik, Tanc1, Nedd4l, Cntnap3,
Numb, Atxn1, Zkscan16, Gpsm1, Srgap1, Prkcq, Wsb1, L3mbtl1, Usp49, Grk2, Sfxn3, Mbp, Gcdh, Echs1, Kdm5b, Ppp1ca, Mxra8, Prrt2, Csnk1e, Cacnb3, Txnl4a, Hycc2, Mylk3, Clcn5, Dyrk2,
Celf1, Osbpl2, Samd4b, Sfmbt2, Esyt2, Rbm33, Tshz3, Sun1, Rictor, Usp11, Cep57, Rbms1, Ogt, Creb5, Maml1, Hnrnpl, Mdk, Mta1, Ldb1, Manba, Tle4, Ugp2, Slc4a5, Hsf2, Asic3,
Phf1, Rhbdf1, Dgkh, Chac2, Cfap69, Zmym2, Zfp445, Mboat1, Zscan18, Stat5b, Rap1gap2, Gxylt2, Pofut2, Ube2l3, Ovgp1, Ist1, Phf12, Brwd3, Ticrr, Leng8, Rimklb, Atp5pf, Cep170, Emc3, Pbx4,
Rora, Sipa1l2, Ppfibp1, Setd5, Med15, Cox10, Hdac4, Kmt2a, Prdm5, Mov10, Gpr173, Foxk1, Spag9, Shank1, Slc6a6, Arhgap32, Clip4, Mtr, Tet2, Timp2, Snhg4, C9orf72, Scaf4, Trpc1, Spry3,
Mcoln2, Lrch3, Akap8l, Polr2l, Nav1, Gatad2b, Plekha8, Phf21a
